# NCIH2342

Organism: Homo sapiens
Source: Harmonizome dataset CCLE Cell Line Gene Mutation Profiles
Set type: cell line
Association: gene-cell line associations by mutation of gene in cell line
Measurement: gene mutation by hybrid capture sequencing

disease: adenocarcinoma; non-small cell lung cancer (Cell Line Ontology, CLO_0008073)

Genes (261):
AAK1, ABCA3, ACACA, ADAM17, ADAM22, ADAM28, ADAM29, ADAM32, ADAMTS18, ADAMTS20, ADGRB3, ADGRG4, AKAP12, AKAP6, AKAP9, ALPK2, ALS2, ARHGEF12, ATIC, ATP10A, ATR, AURKB, BAX, BCL11B, BCL3,
BCR, BMPR1B, BRD2, BRDT, BRSK2, BTG1, CARD10, CASP1, CASP9, CBL, CCDC170, CDC42BPB, CDH2, CDK11B, CDK12, CDK19, CEP43, CHD8, CHN1, CIT, CLTCL1, CNTN1, CNTN5, CNTN6, CREB3L2,
CSF1R, CSMD3, CSPG4, CTNNA2, CUBN, CXCL12, CYCS, CYP1B1, DAPK1, DCLK1, DDR2, DFFA, DICER1, DNAH8, DRD2, DYRK1A, DYRK3, EHBP1, ELL, EPHA5, EPHA6, EPHA7, EPHB6, EPS15, ERBB4,
ERCC3, ERCC6, ESR2, FANCM, FBN2, FBXW7, FHIT, FLI1, FLNA, FLNB, FLNC, FMN2, FN1, FOXP1, FRK, FYN, GHR, GLI2, GLI3, GNAS, GPHN, GRIA3, GRIN2A, GRK2, GUCY1A2,
GUCY2C, HECW1, HEPH, HERC2, HIF1A, HNF1B, HNRNPA2B1, HOXC11, HOXD13, HSP90B1, IKZF1, ILK, INPP5D, IRAK3, ITGB4, ITGB8, ITPR2, KALRN, KCTD14, KDM5A, KLK3, KLK7, KMT2A, KMT2C, LAMP1,
LEMD1, LETM2, LPP, LRP1, LRP1B, LRP2, LRRK2, MAF, MAML2, MAML3, MAP2K3, MAP2K4, MAP3K1, MAP3K14, MAP3K21, MAP3K4, MAP3K8, MAP4K1, MAPK3, MAPK7, MAPK8, MAST1, MCM3AP-AS1, MECOM, MET,
MINK1, MKNK1, MLLT6, MTCL1, MYH1, MYO3A, NCAM1, NCOA1, NCOA3, NF1, NLRP10, NLRP3, NOTCH4, NOVA1, NPAP1, NPR1, NPRL2, NR1H2, NR1H3, NR4A3, NTRK2, OBSCN, PABPN1, PAK5, PAPPA,
PAX3, PBX1, PCDH15, PDE4DIP, PEX5L, PGGT1B, PGR, PHIP, PIK3C2G, PLAG1, PLCG2, PLD1, PMS2, PNCK, PPP1R3A, PRKCG, PRKD1, PRKD3, PRKDC, PRKG1, PTCH1, PTGS2, PTPRD, PTPRT, PTPRU,
RALA, RANBP9, RAPGEF2, RASA3, RBL2, RBPJ, RECQL4, RHOA, ROCK2, RPS6KA1, RPS6KA2, RPS6KL1, RPTOR, SDHB, SIX4, SKIL, SMAD3, SMARCA4, SMARCB1, SMC2, SPEN, SRF, STAT1, STK25, STK31,
SUFU, TAF1, TAF1L, TAOK1, TBX18, TCF21, TCL6, TEC, TERT, TET1, TEX14, TFEB, TG, TGFBR2, THBS3, THRAP3, TLE1, TMEM123, TNK2, TP53, TPH1, TRIM42, TRIM67, TRPM6, TRPS1,
TRRAP, TSC2, TSHR, TSSK1B, TTN, TUFT1, UNC79, VAV1, VEGFC, WNK4, WT1
